Gene list: Basal Cell Neoplasm
Species: Homo sapiens
Database: Enrichr library GeDiPNet 2023
Set type: genes associated with a disease
Resource: http://gedipnet.bicnirrh.res.in/

Genes (60):
- ATP11A (ATPase phospholipid transporting 11A)
- BACH2 (BACH transcriptional regulator 2)
- BRCA2 (BRCA2 DNA repair associated)
- CASC15 (cancer susceptibility 15)
- CASP8 (caspase 8)
- CCDC88B (coiled-coil and HOOK domain protein 88B)
- CDKN2B-AS1 (CDKN2B and CDKN2A antisense cis and trans regulatory RNA 1)
- CLPTM1L (CLPTM1 like)
- COLEC10 (collectin subfamily member 10)
- CPVL (carboxypeptidase vitellogenic like)
- CTSH (cathepsin H)
- CTSS (cathepsin S)
- CYP1B1 (cytochrome P450 family 1 subfamily B member 1)
- EFEMP2 (EGF-like fibulin extracellular matrix protein 2)
- EXO1 (exonuclease 1)
- FGF10-AS1 (FGF10 antisense RNA 1)
- FLACC1 (flagellum associated containing coiled-coil domains 1)
- FOXP1 (forkhead box P1)
- FOXP1-IT1 (FOXP1 intronic transcript 1)
- FRMD4A (FERM domain containing 4A)
- GLI2 (GLI family zinc finger 2)
- GPR183 (G protein-coupled receptor 183)
- GPX4 (glutathione peroxidase 4)
- HAL (histidine ammonia-lyase)
- HAUS6 (HAUS augmin like complex subunit 6)
- HERC2 (HECT and RLD domain containing E3 ubiquitin protein ligase 2)
- HLA-B (major histocompatibility complex, class I, B)
- IRF4 (interferon regulatory factor 4)
- JDP2 (Jun dimerization protein 2)
- KANK1 (KN motif and ankyrin repeat domains 1)
- KRT5 (keratin 5)
- LINC00513 (long independently transcribed non-coding RNA 513)
- LPP (LIM domain containing preferred translocation partner in lipoma)
- MC1R (melanocortin 1 receptor)
- PADI6 (peptidyl arginine deiminase 6)
- PPARGC1B (PPARG coactivator 1 beta)
- PTCH1 (patched 1)
- PTCH2 (patched 2)
- PTH (parathyroid hormone)
- PTPN22 (protein tyrosine phosphatase non-receptor type 22)
- RAC1 (Rac family small GTPase 1)
- RALY (RALY heterogeneous nuclear ribonucleoprotein)
- RCC2 (regulator of chromosome condensation 2)
- RGS22 (regulator of G protein signaling 22)
- SCAF1 (SR-related CTD associated factor 1)
- SLC45A2 (solute carrier family 45 member 2)
- SLC6A17 (solute carrier family 6 member 17)
- SMC2 (structural maintenance of chromosomes 2)
- SPMIP7 (sperm microtubule inner protein 7)
- STN1 (STN1 subunit of CST complex)
- SUFU (SUFU negative regulator of hedgehog signaling)
- TGM3 (transglutaminase 3)
- TNS3 (tensin 3)
- TP53 (tumor protein p53)
- TRPS1 (transcriptional repressor GATA binding 1)
- TYR (tyrosinase)
- UBAC2 (UBA domain containing 2)
- ZBTB7B (zinc finger and BTB domain containing 7B)
- ZFHX4-AS1 (ZFHX4 antisense RNA 1)
- ZNF365 (zinc finger protein 365)
